Cell type: Early response secretory cell, Undefined
Species: Homo sapiens
Database: CellMarker 2.0
Papers: Impaired local intrinsic immunity to SARS-CoV-2 infection in severe COVID-19. Cell 2021 (PMID 34352228)
Tissue: Undefined
Condition: normal

Marker genes (4):
- EGR1 (early growth response 1): experiment (PMID 34352228)
- FOS (Fos proto-oncogene, AP-1 transcription factor subunit): experiment (PMID 34352228)
- JUN (Jun proto-oncogene, AP-1 transcription factor subunit): experiment (PMID 34352228)
- NR4A1 (nuclear receptor subfamily 4 group A member 1): experiment (PMID 34352228)
